Organism: Homo sapiens
Source: Harmonizome dataset HPO Gene-Disease Associations
Set type: phenotype
Association: gene-phenotype associations by mapping disease genes to disease phenotypes
Measurement: association by data aggregation

Genes (57):
LMNA, APC, WNK1, GBA1, GJB2, TNFRSF11A, MMP2, SCN9A, CAV1, COL3A1, BRAF, SLCO2A1, SH3PXD2B, KIF1A, CTSK, BUB3, BANF1, TNXB, CTNNB1, ATP7A, UROS, ELP1, ZMPSTE24, ANTXR2, NOTCH2,
IKBKG, CEP57, MBTPS2, PDGFRB, RETREG1, BUB1, ATL3, ZBTB20, FLNA, CCR6, HPGD, IDH2, SQSTM1, EXT2, PTH1R, VDR, PIGL, BUB1B, HLA-DRB1, CCN2, IDH1, TRPV3, IRF5, MMP14, CTSC,
MAFB, PTCH1, SLURP1, SCARB2, GJB6, NOTCH3, EXT1

Gene set: osteolysis
Osteolysis refers to the destruction of bone through bone resorption with removal or loss of calcium. (Human Phenotype Ontology, HP_0002797)
Link: http://compbio.charite.de/hpoweb/showterm?id=HP:0002797
